overactive bladder syndrome
Homo sapiens, Alliance of Genome Resources disease annotations

A bladder disease characterized by urinary urgency without urinary tract infection or obvious pathology, usually accompanied by urinary frequency and nocturia.

Identifier: DOID:0070355
Synonyms: OAB; overactive bladder; Overactive Detrusor; Overactive Detrusor Function; overactive urinary bladder; urgency-frequency syndrome
Parent terms: is a syndrome; is a bladder disease; is a Lower Urinary Tract Symptoms
Evidence codes: IDA direct assay; IEA electronic annotation; IEP expression pattern

Associated genes (11):
- BDKRB1 (bradykinin receptor B1): implicated via orthology, IEA based on Bdkrb1 (Rno)
- CD40LG (CD40 ligand): marker, IEP PMID:19784793
- CRP (C-reactive protein): marker, IEP PMID:21284020
- GJA1 (gap junction protein alpha 1): marker via orthology, IEA based on Gja1 (Rno)
- GJA5 (gap junction protein alpha 5): marker via orthology, IEA based on Gja5 (Rno)
- NGF (nerve growth factor): implicated, IDA PMID:17050722 | implicated via orthology, IEA based on Ngf (Rno) | marker, IEP PMID:21826717
- NQO1 (NAD(P)H quinone dehydrogenase 1): marker via orthology, IEA based on Nqo1 (Rno)
- NRG1 (neuregulin 1): marker via orthology, IEA based on Nrg1 (Rno)
- PENK (proenkephalin): implicated, IDA PMID:23316929
- TRPA1 (transient receptor potential cation channel subfamily A member 1): implicated via orthology, IEA based on Trpa1 (Rno)
- TRPV1 (transient receptor potential cation channel subfamily V member 1): marker via orthology, IEA based on Trpv1 (Rno)
